heat shock protein binding
Nakaseomyces glabratus CBS 138, Gene Ontology annotations

Binding to a heat shock protein, a protein synthesized or activated in response to heat shock.

Identifier: GO:0031072
Parent terms: is a protein binding
Child terms with annotated genes: Hsp70 protein binding (5); Hsp90 protein binding (1)
Aspect: molecular function
Evidence codes: IEA electronic annotation

Genes annotated directly: enables, IEA (6):
YDJ1, CAGL0F03729g, CAGL0E00913g, CAGL0L12276g, CAGL0J10296g, CAGL0J04224g

Further genes annotated to more specific terms (2):
- CAGL0G00154g
- CAGL0K11572g
